Organism: Homo sapiens
Source: Harmonizome dataset NURSA Protein Complexes
Set type: protein complex
Association: protein-protein complex associations by identification of protein in complex recovered using IP-MS
Measurement: protein complex by immuno-precipitation followed by mass spectrometry

Genes (377):
AARS1, ACLY, ACO1, ACTC1, ACTG1, ACTG2, ADSL, AHCY, AIMP2, ALYREF, ANO7, ANP32A, ANP32B, ANXA1, ANXA2, APRT, ARFGAP2, ASS1, ATP6V1E1, BAG2, BAG6, BAX, BLVRB, C4B, CACYBP,
CALR, CAP1, CAPRIN1, CBFB, CBX3, CCAR2, CCDC9, CCT2, CCT3, CCT4, CCT5, CCT6A, CCT7, CCT8, CDC42BPB, CFL1, CKB, CLASP2, CLIC1, CLTC, CNOT1, CNPY2, COG7, COPS8, CPS1,
CPSF6, CSE1L, CSTA, CSTF3, CTR9, CUTA, DARS1, DCD, DDB1, DDX17, DDX21, DDX39A, DDX3X, DDX5, DHFR, DHX15, DHX30, DHX9, DIDO1, DKC1, DSG1, DTX3L, DUT, EEF1A1, EEF1A2,
EEF1B2P3, EEF1D, EEF1G, EEF2, EIF2S2, EIF2S3, EIF3B, EIF3CL, EIF3F, EIF3G, EIF3H, EIF4A1, EIF4A2, EIF4B, EIF5, EIF5A, EIF5AL1, ENO1, ENO3, EPRS1, EXOSC10, FASN, FKBP4, G3BP1, G6PD,
GANAB, GAPDH, GARS1, GART, GATAD2B, GDA, GEMIN5, GMPS, GPI, GRWD1, GSTM3, GTF2I, GTF3C4, H2AC8, H2BC10, HAT1, HDGF, HK2, HNRNPA1, HNRNPF, HNRNPH2, HNRNPK, HNRNPM, HNRNPR, HNRNPU,
HRNR, HSP90AA1, HSP90AB1, HSP90B1, HSPA1B, HSPA1L, HSPA2, HSPA4, HSPA4L, HSPA5, HSPA6, HSPA8, HSPA9, HSPB1, HSPD1, HSPH1, HYOU1, IARS1, IGFBP3, IMPDH2, INKA1, IPO5, IPO7, IPO9, IQGAP1,
KARS1, KATNBL1, KCNT2, KCTD1, KCTD15, KIF23, KNSTRN, KPNB1, KYNU, LARS1, LDHA, LDHB, LMNA, LRPPRC, MAP2K1, MAP2K2, MAP4, MARS1, MATR3, MCM2, MCM5, MCM6, MCM7, MDC1, MKI67,
MRM1, MYH9, NAA50, NACA, NADSYN1, NAMPT, NAP1L1, NASP, NAXE, NCOR1, NDRG1, NIT2, NME1, NME2, NNMT, NSUN2, NUCLEOLIN, NUDT5, NUMA1, OTUB1, P4HB, PABPC1, PAICS, PARK7, PARP1,
PARP9, PCBP1, PCBP2, PCMT1, PCNA, PDCD5, PDIA3, PDIA6, PEBP1, PFAS, PFKP, PFN1, PGAM1, PGD, PGK1, PGM1, PHGDH, PKM, PLIN3, POC5, POLD1, POLD2, PPIA, PPP2R1A, PPP2R1B,
PPP2R2A, PPP5C, PRDX1, PRDX2, PRDX3, PRDX4, PRDX5, PRDX6, PRKCSH, PRMT8, PRPS1, PSMA1, PSMA3, PSMA5, PSMA8, PSMB1, PSMB2, PSMB3, PSMB4, PSMB5, PSMB6, PSMC1, PSMC2, PSMC3, PSMC4,
PSMC5, PSMC6, PSMD1, PSMD12, PSMD2, PSMD3, PSMD7, PSME1, PSME2, PSME3, PSMG1, PTBP1, PTGES3, PTMA, PUF60, RAB33B, RAB7A, RAN, RARS1, RBBP4, RBM39, RFC2, RIF1, RIMKLB, RPL10,
RPL18, RPL23A, RPL3, RPL7, RPL7A, RPL8, RPLP0, RPLP2, RPS13, RPS14, RPS16, RPS19, RPS25, RPS3, RPS4X, RPS4Y1, RPS8, RRM2, RUVBL1, RUVBL2, S100A4, S100A9, SERBP1, SERPINB5, SERPINB6,
SERPINH1, SET, SF3B3, SFN, SKI, SKIL, SKP1, SMAD3, SMAD4, SMARCB1, SNRNP200, SNRPE, SOD1, SPR, SRP14, ST13, STIP1, STMN1, SYNCRIP, TAGLN2, TANC2, TARDBP, TARS1, TBL1XR1, TDRD3,
TFG, TKT, TNFRSF11B, TNPO2, TOP1, TOP2A, TOP2B, TPD52L2, TPI1, TPM3, TPM4, TRIM21, TRIM28, TRIP13, TTC9, TUBA1B, TUBA1C, TUBA3E, TUBB, TUBB2A, TUBB3, TUBB4B, TUBB6, TXNRD1, U2AF1,
UBA1, UBA52, UBE2C, UBE2K, UBE2L3, UBE2N, UBQLN1, UBR1, UCHL3, VARS1, VCL, VCP, VIM, VPS35, WARS1, XPOT, XRCC5, XRCC6, YARS1, YBX1, YTHDC2, YWHAB, YWHAE, YWHAG, YWHAQ,
YWHAZ, ZNRD2

Gene list: BL2458 (UBE2L3)
